Organism: Homo sapiens
Source: Gene Ontology annotations
Aspect: molecular function
Evidence codes: EXP inferred from experiment; IBA biological aspect of ancestor; IDA direct assay; IEA electronic annotation; IMP mutant phenotype; ISS sequence or structural similarity; TAS traceable author statement

Genes annotated directly (11):
- PLTP: enables, ISS; IEA
- PITPNM1: enables, IDA PMID:10531358; IDA (part of phospholipid transport) PMID:22822086; IDA (part of positive regulation of 1-phosphatidyl-1D-myo-inositol 4,5-bisphosphate biosynthetic process; occurs in endoplasmic reticulum-plasma membrane contact site; has input 1-phosphatidyl-1D-myo-inositol(1-); has output 1-phosphatidyl-1D-myo-inositol(1-)) PMID:25887399; TAS PMID:9245688; 3 more
- PITPNC1: enables, IMP PMID:10531358; IDA (part of phospholipid transport) PMID:22822086; IEA; IBA
- SCP2 (sterol carrier protein 2): enables, IDA PMID:12641450
- PITPNM2: enables, IDA PMID:10022914; IDA (part of positive regulation of 1-phosphatidyl-1D-myo-inositol 4,5-bisphosphate biosynthetic process; occurs in endoplasmic reticulum-plasma membrane contact site; has input 1-phosphatidyl-1D-myo-inositol(1-); has output 1-phosphatidyl-1D-myo-inositol(1-)) PMID:25887399; TAS; IEA; 1 more
- PITPNA: enables, IDA PMID:10531358; IDA PMID:14962392; IMP PMID:14962392; IDA PMID:15522822; 6 more
- OSBPL2 (oxysterol binding protein like 2): enables, IMP PMID:30581148
- PITPNB: enables, IDA PMID:10531358; EXP PMID:11104777; IDA PMID:16274224; IMP PMID:18636990; 3 more
- PITPNM3 (PITPNM family member 3): enables, TAS; IEA
- TIPE3 (TNF alpha induced protein 8 like 3): enables, TAS; ISS; IBA
- C2CD2L (C2CD2 like): enables, IDA PMID:28209843; IBA

GO term: phosphatidylinositol transfer activity
Removes phosphatidylinositol from a membrane or a monolayer lipid particle, transports it through the aqueous phase while protected in a hydrophobic pocket, and brings it to an acceptor membrane or lipid particle.
Identifier: GO:0008526
Synonyms: phosphatidylinositol carrier activity
Parent terms: is a lipid transfer activity
